# bony

Organism: Homo sapiens
Source: Harmonizome dataset GeneRIF Biological Term Annotations
Set type: biological term
Association: gene-biological term associations from literature-supported statements describing functions of genes
Measurement: association by literature curation

Genes (8):
- FANCB (FA complementation group B)
- TGFB1 (transforming growth factor beta 1)
- KLRC1 (killer cell lectin like receptor C1)
- KLRC2 (killer cell lectin like receptor C2)
- BMP4 (bone morphogenetic protein 4)
- FGF8 (fibroblast growth factor 8)
- KLRK1 (killer cell lectin like receptor K1)
- POR (cytochrome p450 oxidoreductase)
